histone H2B C-terminal K residue ubiquitin ligase activity
Sus scrofa, Gene Ontology annotations

Catalysis of the transfer of a ubiquitin molecule to a histone 2B at the conserved C-terminal lysine (K) residue. The last K residue is at position 119 in fission yeast, 123 in budding yeast, and 120 in mammals.

Identifier: GO:0140850
Synonyms: histone H2B conserved C-terminal lysine ubiquitin ligase activity; histone H2B-K120 ubiquitin ligase activity; histone H2BK120 ubiquitin ligase activity; histone ubiquitin ligase activity (H2B-K120 specific)
Parent terms: is a histone H2B ubiquitin ligase activity
Aspect: molecular function
Evidence codes: IEA electronic annotation

Genes annotated directly (1):
- RNF20 (ring finger protein 20): enables, IEA
